# synpolydactyly

Organism: Mus musculus
Source: Rat Genome Database disease ontology annotations
Evidence codes: IAGP association of genotype and phenotype; ISO sequence orthology

A syndactyly characterized by an increased number of digits; often a result of a mutation in the HOXD13 gene.

Genes annotated directly (4):
- Chst11 (carbohydrate sulfotransferase 11): ISO from ClinVar
- Hoxd12 (homeobox D12): ISO from ClinVar PMID:25741868
- Hoxd13 (homeobox D13): IAGP from MouseDO; ISO from ClinVar PMID:22233338
- Ift70b (intraflagellar transport 70B): ISO from ClinVar PMID:25741868

Further genes annotated to more specific terms (2):
- Evx2 (even-skipped homeobox 2)
- Fbln1 (fibulin 1)

Identifier: DOID:0060242
Synonyms: syndactyly type 2
Parent terms: is a syndactyly
Child terms with annotated genes: Synpolydactyly 2 (1); Synpolydactyly 1 (2)
